# negative regulation of axon extension (GO:0030517)

Organism: Mus musculus
Source: miEAA, GO Annotations indirect mature

microRNAs (58):
- mmu-let-7b-5p
- mmu-miR-129-2-3p
- mmu-miR-26a-5p
- mmu-miR-200a-3p
- mmu-miR-7b-5p
- mmu-miR-742-3p
- mmu-miR-1192
- mmu-miR-1894-3p
- mmu-miR-301b-3p
- mmu-miR-669k-3p
- mmu-miR-452-3p
- mmu-miR-1896
- mmu-miR-124-5p
- mmu-miR-9-5p
- mmu-miR-124-3p
- mmu-miR-3085-3p
- mmu-miR-374b-5p
- mmu-miR-344e-3p
- mmu-miR-200b-3p
- mmu-miR-136-5p
- mmu-miR-1942
- mmu-miR-669h-3p
- mmu-miR-369-3p
- mmu-miR-466k
- mmu-miR-344d-3p
- mmu-miR-182-3p
- mmu-miR-181a-5p
- mmu-miR-3092-3p
- mmu-miR-466f
- mmu-miR-466d-5p
- mmu-miR-129-1-3p
- mmu-miR-539-5p
- mmu-miR-3064-5p
- mmu-miR-30e-5p
- mmu-miR-194-5p
- mmu-miR-466l-5p
- mmu-miR-200c-3p
- mmu-miR-541-5p
- mmu-miR-669n
- mmu-miR-324-5p
- mmu-miR-466i-5p
- mmu-miR-15a-5p
- mmu-miR-692
- mmu-miR-17-5p
- mmu-miR-758-3p
- mmu-miR-466h-3p
- mmu-miR-410-3p
- mmu-miR-5123
- mmu-miR-1199-5p
- mmu-miR-155-5p
- mmu-miR-429-3p
- mmu-miR-592-5p
- mmu-miR-34b-5p
- mmu-miR-495-3p
- mmu-miR-223-3p
- mmu-miR-342-3p
- mmu-miR-377-3p
- mmu-miR-362-5p
